Relations of Homo sapiens CLEC19A in curated interaction databases, through Pathway Commons

CLEC19A interacts with PRNP (BioGRID) [PMID 36543142]; UBXN7 (IntAct/BioGRID) [PMID 32296183].